microRNA set: mRNA cis splicing via spliceosome
Species: Mus musculus
Database: miEAA, miRPathDB GO Biological process mature

microRNAs (5):
mmu-miR-100-3p mmu-miR-128-3p mmu-miR-186-5p mmu-miR-203-3p mmu-miR-7085-3p
